# Sine scleroderma

Organism: Homo sapiens
Source: Enrichr library Rare Diseases AutoRIF ARCHS4 Predictions
Set type: genes associated with a disease
Resource: https://amp.pharm.mssm.edu/geneshot/

Genes (200):
ABTB1, ADA2, ADAM8, ADCY7, ADGRE5, AKNA, ALOX5, ANXA11, AOAH, AP5B1, APBB1IP, APOBR, ARAP1, ARHGAP27, ARHGAP30, ARHGAP4, ARHGAP45, ARHGAP9, ARHGEF1, ARHGEF2, ARPC1B, ARRB2, BCL3, C5AR1, CCDC88B,
CCR1, CD37, CD4, CD53, CD68, CFP, CORO1A, CORO7, COTL1, CSF2RB, CSK, CTDSP1, CTSH, CTSS, CTSZ, CYBA, CYBC1, CYTH1, CYTH4, DENND1C, DOCK2, DOK3, DPEP2, EFHD2, EHBP1L1,
EHD1, ELF4, ELL, EML3, FBRS, FCGRT, FERMT3, FGD3, FGR, FMNL1, GAK, GMIP, GNAI2, GPSM3, GRK2, GRK6, GRN, HCK, HCLS1, HLA-A, HLA-B, HLA-C, HLA-DMB, HLA-DPB1, HLA-DRB1,
HLA-DRB3, HLA-E, ICAM3, IFI30, IL10RA, IL17RA, IL4R, IRF1, IRF5, IRF9, ITGAX, KLF13, LAPTM5, LCP1, LGALS9, LILRB1, LILRB2, LILRB3, LITAF, LRCH4, LRP10, LRRC25, LSP1, LYN, MAN2B1,
MGAT1, MOB3A, MPEG1, MVP, MYD88, MYO1F, MYO1G, MYO9B, NADK, NBEAL2, NCF1, NCF1B, NCF1C, NCF2, NCF4, NCKAP1L, NFAM1, NFKB2, NFKBIE, NINJ1, NLRC5, NOD2, NRROS, OGFR, OSCAR,
PARP10, PARVG, PIK3AP1, PIK3CD, PIK3R5, PILRA, PLCB2, PLEKHO1, PLEKHO2, PPM1M, PPP1R18, PPP1R9B, PRKCD, PRMT2IP, PSD4, PTAFR, PTK2B, PTPN6, RAC2, RAPGEF1, RARA, RASAL3, RASSF5, RELB, RELT,
RGS14, RHOG, RIN3, RPS6KA1, RUNX3, SASH3, SBNO2, SECTM1, SELPLG, SH3BP1, SHKBP1, SIGLEC9, SIPA1, SIRPA, SLC15A3, SLC43A2, SMAP2, SPI1, STAT6, STK40, STX11, STXBP2, SUN2, TAP1, TCIRG1,
TFEB, TGFB1, THEMIS2, TLR2, TMC6, TMEM127, TNFAIP2, TNFRSF14, TNFRSF1B, TNIP1, TRAPPC14, TRIM25, TYK2, TYMP, TYROBP, UBA7, UNC13D, UNC93B1, VASP, VAV1, VSIR, WAS, WIPF1, XXBAC-BPG246D15.9, ZDHHC18
